# cytochalasin D

Organism: Homo sapiens
Source: DSigDB
Evidence: text mining of abstracts

Genes named with it (25):
- ABCA1 (ATP binding cassette subfamily A member 1): PMID 22260247, 21364884, 20814573, 22677519, 21177434, 20069550
- ACOX2 (acyl-CoA oxidase 2): PMID 24053424, 24786855, 21127307, 21388706, 20018948, 21309072
- ARF6 (ARF GTPase 6): PMID 22053287, 24040268, 20331534, 22033036, 22033036, 19845506
- ATP8A2 (ATPase phospholipid transporting 8A2): PMID 21741753, 23036588, 20022956, 21821797, 23382959, 20421285
- CASP3 (caspase 3): PMID 22381126, 23849803, 20010439, 23764760, 23409113, 20458518
- CAV3 (caveolin 3): PMID 22301058, 22301058, 24312378, 24312378, 22230192, 22230192
- CDT1 (chromatin licensing and DNA replication factor 1): PMID 21045108, 23085402, 23085402, 23085402, 22677519, 22677519
- CTTN (cortactin): PMID 21984596, 24956930, 24120646, 24351604, 22117553
- DSTN (destrin, actin depolymerizing factor): PMID 20691182, 22271892, 20203201, 22179263, 22131419, 21127307
- EPHB2 (EPH receptor B2): PMID 22260247, 23923061, 20814573, 22942754, 20331534, 25027642
- F3 (coagulation factor III, tissue factor): PMID 22078266, 23615686, 21942848, 21827164, 21310047, 20961395
- FN1 (fibronectin 1): PMID 22639979, 22092763, 20382852, 21410811, 20880584, 21176409
- ICAM1 (intercellular adhesion molecule 1): PMID 20445173, 22875786, 20130060, 20130060, 21873936, 21873936
- IL6 (interleukin 6): PMID 21105983, 20536750, 23413785, 19933834, 21809384, 24783958
- INS (insulin): PMID 21213024, 21565207, 22004610, 22798677, 22117553
- IRF6 (interferon regulatory factor 6): PMID 21918188, 21105983, 21991336, 20686600, 22075928, 20421639
- MAPK3 (mitogen-activated protein kinase 3): PMID 24504017, 23459257, 24331979, 22942754, 21738688, 21738688
- OPTN (optineurin): PMID 20338603, 21214874, 20536750, 21525360, 23413785, 21800439
- POLD4 (DNA polymerase delta 4, accessory subunit): PMID 24331979, 22260247, 21768101, 20814573, 23027376, 23495037
- POTEF (POTE ankyrin domain family member F): PMID 23958305, 21372493, 20143092, 20143092, 22934506, 20691182
- PRDX2 (peroxiredoxin 2): PMID 23847603, 22252987, 21045108, 22053183, 21738688, 21738688
- RAC1 (Rac family small GTPase 1): PMID 24133214, 21563770, 24351604, 20824170, 21848814, 20098689
- ROCK1 (Rho associated coiled-coil containing protein kinase 1): PMID 23140997, 22246054, 21898412, 24224004, 21123829, 22956334
- SLC25A20 (solute carrier family 25 member 20): PMID 21240917, 24956930, 24901433, 20393599, 19845506
- TNF (tumor necrosis factor): PMID 20564232, 21991336, 21883894, 21995556, 23517738, 21848814
